Breast Cancer_Mammary Gland Tissue_GSE1872
Homo sapiens, Harmonizome dataset GEO Signatures of Differentially Expressed Genes for Diseases

Study: GSE1872
Link: http://www.ncbi.nlm.nih.gov/geo/query/acc.cgi?acc=GSE1872
Set type: disease perturbation
Association: gene-disease associations by differential expression of gene following disease perturbation
Measurement: gene expression by microarray

Increased expression (300):
PLSCR3 RPL10 HSPA8 RER1 WDR18 DDX31 FBXO34 TBC1D7 DUSP6 SETD6 LRFN4 RHBDD2 RPS26 SPRYD4 P2RX4 THOC5 RPL24 ACTR10 CRELD2 DDX10 TM9SF1 CDC23 USP36 SPPL2B TGFBR1
SHB RPL27 DKK3 GLA DGKQ DAB2IP SLC22A17 ATP5MF-PTCD1 CELSR2 NUDCD1 POMGNT1 RNPEP RPL18 PELP1 GLS2 DGCR8 PRDX2 HPS4 DPCD RPS16 RPL22 JDP2 DECR2 BDH2 SPIRE1
XXYLT1 ALG12 BAG3 IMPACT RABEPK CSNK1A1 HSP90B1 MLLT1 RPL10A DCAKD NEURL4 STK38L RPL12 TUSC3 KCNK4 PTGES3 SRR PDIA3 WWTR1 ZFP64 PFN2 SERTAD2 MAP4K4 HYOU1 ZMPSTE24
FAM114A2 HSPA5 SLAIN2 ATP2A2 ORC5 DUSP19 VPS45 ADIPOR1 ZBED3 F2RL1 ENAH SAP130 TTC13 PTPN11 AKT1 SMG9 CYP4V2 SCN9A UBQLN2 PLXDC2 ATP6V1A PSMB3 YJU2B ZP2 METTL9
SRPRB DPM2 SAMD11 DROSHA FOXK2 RAB6A M6PR HSPBAP1 ATP9B NECTIN4 SLC6A3 PTRH2 NOTCH1 SMARCC1 ALG14 UBC RPS24 VTA1 RAPGEF5 PAX4 SLC29A2 ASCC2 FANCC STAU1 RHBDF1
STT3B SLC7A1 ATP6V1D IRF2BP1 TTC19 POLR3A RPS21 LRRC71 MCFD2 TOMM40 CTNNB1 DTNBP1 APPL1 HOMER1 MYO1D CEP85 CAPG NCOR2 CHTF8 MARK4 DNAJB5 SLC2A8 TUBGCP4 ZNF35 NPRL3
RASL11B UCHL1 SYNE4 GNA11 ZNF668 PPP1R36 LAMP2 CDK14 STARD3 RNF7 APTX SLC30A6 STX3 CCDC126 PMEPA1 NUDT16 SENP5 CALB2 MAPK8IP1 KIF5C FZD1 CALR PELO NUFIP1 TRMT44
RPS27L RCN1 HSPA13 HS6ST1 FOXC2 LIMD1 POLG USP10 MRPL36 SCHIP1 RAB40C UBE3B HIP1 DNAJC22 CDKN2A UBIAD1 ANKRD1 ZNF513 INPP5J CHMP6 TRPM3 KLC2 MAVS CD81 PDIA4
MYL12B CYP2S1 SND1 CLIC1 PSMC3IP ZNF692 SNX27 ZFYVE27 LIMK1 SMAD6 UNC45A NDUFAF7 WDR73 IPO4 WDR4 GRIA2 MAN2B1 LITAF NCLN SDCBP CABLES1 MTA1 SOS1 AP3B1 CHRNA2
RBM15B NSUN5 NVL SLC9A3 RCN2 MED19 RNF123 STK11IP FAM168A SARDH CCDC97 SMG5 LHB TBL3 PSEN1 RGS12 KIF3C MPG KIF2C SNX19 TRIM3 TSC2 CTNNBIP1 SDE2 SV2C
SCFD1 SPATA24 RPL26 NEK6 POMT1 TOP3B CCT6A FOCAD PGRMC1 PRKAR2A EAF1 WIPI1 NFYA MIER2 MCAT HSP90AA1 GEMIN8 ZMYM3 ERI3 CCT8 PEX3 RANBP3 MFN1 SH3GL1 P2RY6
MINPP1 KCNK1 SLC35B1 SLC39A1 MINDY1 BICRA TMEM183A NELL1 NRAS MCOLN1 HEXB EPHA4 SEBOX GNB2 TUBB3 MYBPC3 MYOF POGLUT1 SLC35D1 TENT4A COPS3 SIPA1L1 TOM1 SLC26A4 SLC33A2

Decreased expression (300):
AGT, PDHB, HADH, TRAPPC9, ACACA, PACS1, PDHA1, PEX19, PPP2R5A, PXMP2, PEX11A, USP15, TCAIM, SLC1A5, PDHX, MDH1, SLC27A1, DLD, ACVR1C, HABP4, LRP11, PCYT2, ASRGL1, SDHAF2, FITM2,
AQP7, SDHC, PLA2G15, MPC1, CLDN5, APMAP, UCK1, DGAT2, MCCC1, CS, MARCHF5, AKT2, EIF2B5, FMO1, IDH3G, QDPR, SLC2A4, MTCH2, RNF167, DLST, MECR, HACL2, ELP6, TKT, ACTR5,
FAH, CA5B, MOB2, RPIA, PPP3CB, RPS14, FKBP8, MRPL42, ECHS1, ELF2, ZZEF1, PCOLCE2, SLC25A33, PDE3B, ABHD13, AHCYL2, SMC6, MRPL50, HPSE, BLMH, MRPL4, CEP19, UQCR11, LYSMD2, PTGR3,
SIAH2, RAMP1, STARD7, RAP1A, SNX17, DEAF1, HMGCL, CIDEA, PTS, CYB5B, KCTD2, DGAT1, PRKACA, SYNJ2BP, CAD, PDIA5, PRPS1, RGCC, CDC26, ASCC1, KRR1, SLC6A4, COX4I1, PPCS, CABIN1,
DECR1, NDUFA11, RXRA, PRPS2, IMMT, PLAAT3, ATP1A2, IBA57, DHRS7B, PCK1, ACSS2, SDHD, MINDY2, ADIPOR2, CAB39, GOLGA5, PCCA, SDHA, MRPS11, ALKBH5, ACAD9, AGPAT2, FGFRL1, PPP2R2D, GBE1,
CEBPA, RALGPS2, FNTA, SUCLG2, SLC7A10, MTARC2, NR3C1, GAMT, GPR146, KGD4, ADORA3, UBAP1, SLC4A3, PHF2, XTBD1, ZNF274, NDUFC1, BMF, MSRB1, FBXO7, RGS7, RPL14, CBR3, ANAPC13, FAM171A2,
ATOSA, PLCG1, TEX264, SYAP1, ETFDH, LSM5, POLR3H, OPA1, UGGT1, INPP5K, PPM1B, SUCLG1, LIPE, NAPSA, NDUFA9, KCNK3, PEX13, INO80C, ADAM19, NEO1, GPD1, UQCRFS1, CUL3, CIAO2B, DPP4,
SLC25A10, ALDH6A1, PTGER3, EAPP, TMEM120A, FRY, C12orf57, MRPL28, GCSH, NR1D1, ATP5MG, KANK3, PRXL2A, PHYH, VPS33B, RABGGTA, CAVIN2, MTPAP, XPNPEP2, ATP2A3, DNAJA3, CADM3, NDUFV2, ME1, AP4B1,
MRPS9, RAD50, TTC1, VPS16, CCM2, CYRIB, NCOA5, RASA2, ACSF3, TMOD2, OPLAH, ZNF597, ISCU, DNTTIP1, APLNR, RPL9, DCUN1D2, MAP3K3, DYRK2, AUH, ACADM, SLC22A3, PSEN2, LMBRD1, ETFRF1,
LETMD1, PNPLA8, FGF7, CLEC2L, SAMM50, SERTAD1, ACAT1, MTMR9, TRAPPC12, EBF3, S1PR3, HADHB, TSSC4, CMC2, POLR2E, SLC5A6, TIMMDC1, GRK5, GATA6, DTX2, CAT, PCCB, ZFYVE21, ASPA, MRPS23,
P2RX5, PRKAR2B, PPP1R11, ACLY, PGRMC2, ATG3, MLYCD, GPD1L, ENTPD4, MSRB2, ABCG1, GSTZ1, BSCL2, ELOVL5, ADD1, NDUFV1, SNRK, INPP1, BCAR3, ANKRD13C, ACOT2, ING3, PMPCA, SLC25A30, MED4,
RFC1, TMEM11, AGPAT3, RRP8, STAR, TMCO1, CES1, ANXA6, C1GALT1C1, ZNF445, UGCG, TOR2A, EMC2, SCCPDH, STARD8, TRIOBP, PALD1, COMMD1, CEPT1, SUCLA2, MST1, MOCS3, VPS33A, FASN, SNAP29
